immune response in nasopharyngeal-associated lymphoid tissue (GO:0002395)
Homo sapiens, miEAA, GO Annotations indirect mature

microRNAs (1):
- hsa-miR-335-5p
